Gene set: Experimental Hepatoma
Species: Homo sapiens
Database: Harmonizome dataset DisGeNET Gene-Disease Associations
Link: https://www.disgenet.org/browser/0/1/0/C0086404
Set type: disease
Association: gene-disease associations curated from genetic association studies
Measurement: genetic association by data aggregation from genome-wide association and other genetic association studies

Genes (68):
- MPEG1 (macrophage expressed 1)
- MYC (MYC proto-oncogene, bHLH transcription factor)
- GSTP1 (glutathione S-transferase pi 1)
- CD63 (CD63 molecule)
- CYP3A5 (cytochrome P450 family 3 subfamily A member 5)
- F12 (coagulation factor XII)
- CYP2C8 (cytochrome P450 family 2 subfamily C member 8)
- NR1I3 (nuclear receptor subfamily 1 group I member 3)
- CYP1A2 (cytochrome P450 family 1 subfamily A member 2)
- JAK2 (Janus kinase 2)
- IKBKG (inhibitor of nuclear factor kappa B kinase regulatory subunit gamma)
- HGF (hepatocyte growth factor)
- FOXM1 (forkhead box M1)
- KRAS (KRas proto-oncogene, GTPase)
- CCNDBP1 (cyclin D1 binding protein 1)
- PRDX1 (peroxiredoxin 1)
- CYP2E1 (cytochrome P450 family 2 subfamily E member 1)
- SOX4 (SRY-box transcription factor 4)
- RGN (regucalcin)
- TNFRSF10B (TNF receptor superfamily member 10b)
- CYP2F1 (cytochrome P450 family 2 subfamily F member 1)
- CCND1 (cyclin D1)
- ENO2 (enolase 2)
- MAPK3 (mitogen-activated protein kinase 3)
- KDR (kinase insert domain receptor)
- TGFA (transforming growth factor alpha)
- RB1 (RB transcriptional corepressor 1)
- CP (ceruloplasmin)
- BCL2L1 (BCL2 like 1)
- BAK1 (BCL2 antagonist/killer 1)
- TGFB1 (transforming growth factor beta 1)
- TNF (tumor necrosis factor)
- SOCS1 (suppressor of cytokine signaling 1)
- HRAS (HRas proto-oncogene, GTPase)
- BBC3 (BCL2 binding component 3)
- APOA4 (apolipoprotein A4)
- TP53 (tumor protein p53)
- SLC31A1 (solute carrier family 31 member 1)
- SQLE (squalene epoxidase)
- PPAT (phosphoribosyl pyrophosphate amidotransferase)
- ALAS2 (5'-aminolevulinate synthase 2)
- CCL20 (C-C motif chemokine ligand 20)
- PML (PML nuclear body scaffold)
- IL6 (interleukin 6)
- ATP7B (ATPase copper transporting beta)
- ATP7A (ATPase copper transporting alpha)
- SPP1 (secreted phosphoprotein 1)
- CTNNB1 (catenin beta 1)
- STAT3 (signal transducer and activator of transcription 3)
- AFP (alpha fetoprotein)
- TSC22D1 (TSC22 domain family member 1)
- CA3 (carbonic anhydrase 3)
- CXCL9 (C-X-C motif chemokine ligand 9)
- MMP2 (matrix metallopeptidase 2)
- APOC2 (apolipoprotein C2)
- GLUL (glutamate-ammonia ligase)
- TK1 (thymidine kinase 1)
- FAS (Fas cell surface death receptor)
- GRP (gastrin releasing peptide)
- MAPK1 (mitogen-activated protein kinase 1)
- MFGE8 (milk fat globule EGF and factor V/VIII domain containing)
- MET (MET proto-oncogene, receptor tyrosine kinase)
- BCL2 (BCL2 apoptosis regulator)
- RRAS2 (RAS related 2)
- CYP2A7 (cytochrome P450 family 2 subfamily A member 7)
- GJB1 (gap junction protein beta 1)
- TEK (TEK receptor tyrosine kinase)
- CDH1 (cadherin 1)
